CREB1
Homo sapiens, Enrichr library BioPlex 2017

Set type: proteins that physically interact with the named protein or belong to its complex
Resource: http://bioplex.hms.harvard.edu/

Genes (17):
IFT74 TUFT1 TRIM11 MIA2 NFIL3 GPS2 DNAAF8 TRIM5 PRR20E ORC6 SYCP1 TRPV5 CSGALNACT2 ARHGAP22 ARIH1 FEZ1 PFDN4
